microRNA set: dTMP biosynthetic process (GO:0006231)
Species: Mus musculus
Database: miEAA, GO Annotations indirect mature

microRNAs (3):
- mmu-miR-3470a
- mmu-miR-324-3p
- mmu-miR-30e-5p
